GO term: response to nitrosative stress
Species: Canis lupus familiaris
Database: Gene Ontology annotations
Description: Any process that results in a change in state or activity of a cell or an organism (in terms of movement, secretion, enzyme production, gene expression, etc.) as a result of a nitrosative stress stimulus. Nitrosative stress is a state often resulting from exposure to high levels of nitric oxide (NO) or the highly reactive oxidant peroxynitrite, which is produced following interaction of NO with superoxide anions.
Identifier: GO:0051409
Parent terms: is a response to stress
Child terms with annotated genes: cellular response to nitrosative stress (3)
Aspect: biological process
Evidence codes: IEA electronic annotation

Genes annotated directly (1):
- DUSP6 (dual specificity phosphatase 6): involved in, IEA

Further genes annotated to more specific terms (3):
ATM, DDIT3, ATG5
